GO term: amylo-alpha-1,6-glucosidase activity
Species: Candidozyma auris
Database: Gene Ontology annotations
Description: Catalysis of the hydrolysis of (1->6)-alpha-D-glucosidic branch linkages in glycogen phosphorylase limit dextrin. Limit dextrin is the highly branched core that remains after exhaustive treatment of glycogen with glycogen phosphorylase. It is formed because these enzymes cannot hydrolyze the (1->6) glycosidic linkages present.
Identifier: GO:0004135
Synonyms: amylo-1,6-glucosidase activity
Parent terms: is a alpha-glucosidase activity
Aspect: molecular function
Evidence codes: IEA electronic annotation

Genes annotated directly (1):
- CJI97_003275: enables, IEA
